Organism: Drosophila melanogaster
Source: Alliance of Genome Resources disease annotations
Evidence codes: IEA electronic annotation

Associated genes (1):
- por (porcupine): implicated via orthology, IEA based on PORCN (Hsa), Porcn (Mmu)

Disease: focal dermal hypoplasia
A syndrome characterized at birth by streaks of very thin skin (dermal hypoplasia), cutis aplasia, and telangiectases, and has material basis in heterozygous mutation in the PORCN gene on chromosome Xp11.23.
Identifier: DOID:2120
Synonyms: DHOF; FDH; focal dermal hypoplasias; FODH; Goltz's syndrome; Goltz-Gorlin syndrome
Parent terms: is a X-linked dominant disease; is a dysostosis; is a ectodermal dysplasia
